GO term: protein localization to cytoplasmic stress granule
Species: Rattus norvegicus
Database: Gene Ontology annotations
Description: A process in which a protein is transported to, or maintained in, a location within a cytoplasmic stress granule.
Identifier: GO:1903608
Synonyms: protein localisation in cytoplasmic stress granule; protein localisation to cytoplasmic stress granule; protein localization in cytoplasmic stress granule
Parent terms: is a protein localization to organelle
Aspect: biological process
Evidence codes: IEA electronic annotation; ISO sequence orthology

Genes annotated directly: involved in, IEA; ISO (5):
Dcp1a, Dhx9, Tia1, Pak1, Ddx1

Genes annotated directly: involved in, ISO (4):
- Ddx3x (DEAD-box helicase 3, X-linked)
- Ssbl1 (small RNA binding exonuclease protection factor La like 1)
- Ybx1 (Y box binding protein 1)
- Ssb (small RNA binding exonuclease protection factor La)
